Transcription factor: EMX2 (empty spiracles homeobox 2)
Species: Homo sapiens
Database: ChEA3 tissue library, lymphatic
Content: genes co-expressed with the factor in samples of this tissue

Co-expressed genes (300):
PRIMA1, KLK7, RP13-644M16.5, MTCO2P12, FOLR1, KLK6, SCGB2A1, ATP6V1B1, ZBTB7C, KLK8, SLC34A2, AHNAK2, PTGS1, MUC1, RP11-351I24.3, ESR1, SPON1, M1AP, PPP1R14C, LAPTM4B, CYP4Z1, PRKCI, MTCO1P12, FGF18, DAPL1,
WT1, CCDC6, PBX1, KCNK15, RP11-507K12.1, SCGB1D2, SUSD2, MSLN, KLK13, KLK10, CRABP2, ST6GALNAC5, CLDN3, RP11-1035H13.3, ESRP1, VDAC2, MTCYBP5, SAMD12, ITGBL1, DPYSL3, SCNN1A, CLEC5A, PCDHA11, RSPO3, KLK5,
RP13-644M16.1, LEMD1, ITGB8, DSP, FBXO32, TFAP2C, GRAMD2A, NDP, VTCN1, SPINT2, NHS, POU2F3, CTD-2287O16.1, MAGEA11, MUC16, FGFR2, KLK11, DNAJC19, C19orf33, MMP7, CETN2, AF186192.5, SLC25A3P1, VN1R21P, RP11-112L18.1,
LAMC2, NTM, CST1, CTC-447K7.1, CDC50B, SERTAD4, ESD, BTF3L4, APCDD1, TNNI3, MMP20, DNALI1, MTND5P30, S100A13, PKP2, RP11-175B9.3, PCDH19, MAGEC1, GLOD5, NDUFB4P11, C1orf226, NEO1, AC005033.6, LRRTM1, EMP2,
CLIC6, CDC42EP4, LAPTM4A, TMEM14A, KCTD1, CP, RAB1A, RP11-740N7.3, MGST3, CLDN10, EPHX3, CDKL2, PLAAT1, PAX8, LUM, NMNAT2, UGT2B7, XAGE2, IL17RD, EHF, C1QL4, MTND5P35, IGLV2-14, CTCFL, WDR49,
PLCD3, KLF5, MPP7, CYP4B1, SCP2, PCDHA12, RP11-64D22.5, MTCO1P47, SYBU, DPEP3, FGFBP1, PPL, IGKV2D-28, AOC1, TRHR, PDZK1IP1, C6orf15, LYPLA2P3, CXCL17, SGPL1, ADAMTS12, TMEM14C, LYPD6B, IGLJ2, ROS1,
MAN1A2P1, OR7E28P, AVPR1B, C6orf132, H1-1, FAM110C, AOPEP, THRB, MLF1, PCDHA6, NIPSNAP2, TPD52L1, PDCD10, AKAP19, HID1, MTND5P27, CHEK2P3, CTB-95B16.1, GABRP, RP11-14I2.2, NOL7, CTSK, LDOC1, SLC28A3, SBSPON,
RP11-17M15.4, OR7E89P, HHLA1, GJA8, DLG5, MECOM, RP11-8P13.1, RP11-463C8.5, MFAP5, OR9G3P, SPAG11B, OR51H2P, SULF1, PRR15, CDH16, MAGEB4, RHEB, USP53, ITGB6, TMOD1, SFRP1, RP5-926E3.1, BLOC1S5-TXNDC5, OSBPL1A, SIX4,
ANTXR1, RRAD, SNX31, MRPL35P4, AC002075.3, ITGB1P1, TMEM41A, TMPRSS4, RP11-545A16.3, DNAJB5, RP11-350D17.3, FXYD4, TCEAL4, MRPL51, BRK1, GLT8D2, AMY1C, SLC48A1, EPCAM, MXRA5, RARRES1, CHMP4C, COX6B1, VIM2P, RP11-344N17.11,
DOK5, GPRC5B, RP11-927P21.12, TFCP2L1, CHMP3, RNF180, CDK15, PCYOX1, IGKV1-17, MICOS10, EPB41L1, TPM1, CDH6, KRABD1, PHACTR3, NIPAL2, MMP2, RPL9P16, ERGIC3, CYCSP53, RRAGA, SGCD, KIAA1671, ZNRF3, VAPB,
SMIM22, DMBX1, DSG2, LRRC15, NUS1P2, NMD3, RERG, OR2W1, ZNF503, TEAD3, RP11-8L18.2, NDUFS4, OSR2, ATP5PF, GPNMB, WFDC2, MPZL2, MRAS, RPL31, ZNF663P, VCF2, CLDN4, RP11-399E6.2, MTCO1P55, TACSTD2,
IGKV1-12, PCDHB6, CCN6, CLDN16, PCP4L1, MTATP6P9, DMKN, PKP4, CALB1, PPP2R3A, NPC2, MTCO3P8, PPP1R1B, HR, MTCO3P12, PTPN3, CZIB, SLC44A4, PCDHB17P, PDGFC, CLPSL1, NYNRIN, KCNMB1, FUNDC2, DSTN
